GO term: oxidoreductase activity, acting on a sulfur group of donors, oxygen as acceptor
Species: Dictyostelium discoideum
Database: Gene Ontology annotations
Description: Catalysis of an oxidation-reduction (redox) reaction in which a sulfur-containing group acts as a hydrogen or electron donor and reduces oxygen.
Identifier: GO:0016670
Synonyms: oxidoreductase activity, acting on sulphur group of donors, oxygen as acceptor
Parent terms: is a oxidoreductase activity, acting on a sulfur group of donors
Child terms with annotated genes: prenylcysteine oxidase activity (1); sulfite oxidase activity (1); thiol oxidase activity (4)
Aspect: molecular function
Evidence codes: IEA electronic annotation

Genes annotated directly (1):
- DDB_G0287201 (hypothetical protein): enables, IEA

Further genes annotated to more specific terms (5):
- DDB_G0288849 (hypothetical protein)
- DDB_G0283305 (hypothetical protein)
- DDB_G0283373 (hypothetical protein)
- DDB_G0278893 (hypothetical protein)
- DDB_G0272230 (hypothetical protein)
